Organism: Mus musculus
Source: MSigDB 2026.2.Mm, GO molecular function

Members (6):
Itga2, Ddr1, Ddr2, Itga11, Oscar, Gp6

Set: GOMF_COLLAGEN_RECEPTOR_ACTIVITY
collagen receptor activity
Exact source: GO:0038064
